Relations of Homo sapiens TAS2R7 in curated interaction databases, through Pathway Commons

TAS2R7 interacts with ACTBL2 (IntAct/BioGRID) [PMID 28514442, 33961781]; ATP2B2 (BioGRID) [PMID 26186194]; ATP2B4 (IntAct/BioGRID) [PMID 26186194, 28514442, 33961781]; BIRC2 (IntAct/BioGRID) [PMID 26186194, 28514442, 33961781]; CCNYL1 (IntAct/BioGRID) [PMID 26186194, 28514442, 33961781]; CD2AP (IntAct/BioGRID) [PMID 26186194, 28514442, 33961781]; EPHA2 (IntAct/BioGRID) [PMID 26186194, 28514442]; GNA13 (BioGRID) [PMID 26186194]; GNAQ (IntAct/BioGRID) [PMID 26186194, 28514442]; INTS12 (IntAct/BioGRID) [PMID 26186194, 28514442, 33961781]; MEAK7 (BioGRID) [PMID 26186194]; MICAL1 (IntAct/BioGRID) [PMID 26186194, 28514442, 33961781]; MVB12A (IntAct/BioGRID) [PMID 26186194, 28514442, 33961781]; PRKCA (IntAct/BioGRID) [PMID 26186194, 28514442].